Sturnira tildae: curated Gene Ontology annotations
Source: UniProt-GOA
Evidence codes: ISS sequence or structural similarity

mitochondrial inner membrane (cellular component, GO:0005743)
- MT-CYB (Cytochrome b): located in, ISS
